epinephrine uptake
Bos taurus, Gene Ontology annotations

The directed movement of epinephrine into a cell, typically presynaptic neurons or glial cells. Epinephrine is a hormone produced by the medulla of the adrenal glands that increases heart activity, improves the power and prolongs the action of muscles, and increases the rate and depth of breathing. It is synthesized by the methylation of norepinephrine.

Identifier: GO:0051625
Synonyms: adrenaline reuptake; adrenaline uptake; epinephrine import; epinephrine reuptake
Parent terms: is a transport
Aspect: biological process
Evidence codes: IEA electronic annotation

Genes annotated directly (2):
- SLC29A4 (solute carrier family 29 member 4): involved in, IEA
- SLC22A3 (solute carrier family 22 member 3): involved in, IEA
